Gene list: mRNA_JARID2_20075857
Species: Homo sapiens
Database: Harmonizome dataset ESCAPE Omics Signatures of Genes and Proteins for Stem Cells
Study: PMID:20075857
Set type: PubMedID
Association: gene-PubMedID associations by PubMedID of publication reporting gene signature
Measurement: association by data aggregation

Positive association (952):
PAX2, GNG3, ZNF354C, H2BC27P, IDS, ADCY8, FGF19, PCP4, ZEB2, ST18, EDIL3, SCG3, EDNRB, CLSTN2, FBXL16, PLA2G7, CBLN1, POGK, MKRN3, GRIK2, TMEM178A, NLGN1, KCNQ2, GRM5, USP29,
MAP1B, SLITRK5, CNIH2, CELSR3, PANX1, PAX6, FOXP2, PTPRN, MAPT, CTTNBP2, SLC8A1, ADCY2, BCORL1, NTM, CD1D, PAK3, SLC32A1, NRSN1, WBP1, ARMH4, TFAP2A, NARF, KCNMB4, PLEKHA6, TTC3,
ADGRB2, PLAT, MPP2, KLC1, XKR4, MYO16, MEIS2, PDP1, PPP2R2C, PAX3, CACNG3, PLXNC1, SRRM4, GRIA1, KCNMA1, GRM3, OR2AP1, FRMPD3, DLL1, SLC8A2, ZNF606, CACNA2D2, DCLK2, TUBB2A, SERF1A,
ADAMTSL1, POU3F2, ADGRB3, DOK4, TBC1D9, DCX, NSG2, SLC6A1, PTN, SNX32, TTYH3, KIF26B, MEIS3, TRAFD1, SYN1, NPR2, LMO1, CELF3, PPM1E, ERBB4, SV2A, SCG5, SLCO5A1, TMEFF2, WNT5A,
TMEM169, CA11, GADD45G, SEZ6, CELF4, LRRTM1, MSI1, TSC22D1, TSHZ2, SLITRK1, FNDC5, SMARCD3, AP3B2, ROBO2, ADGRL1, CEP170, CACNB4, ST6GAL2, TTC28, PTPRD, PNOC, TCF12, JUN, PARP6, ULK2,
HOXB6, RAB3A, SEPTIN3, ATP9A, HOXB4, IRS1, CHRNA4, PCDHB5, CTIF, SBK1, PCDHB10, CREG2, GABRB3, KIF3C, TTC9B, PFN2, GABRB2, SHD, DSCAM, CRABP1, PCDH10, IL18, FLRT2, SLC29A4, TCEAL1,
ZNF827, OPCML, GRIK3, OS9, MAPRE3, MMP24, SMPD3, SLC6A5, PKIA, THRA, KLHL35, SEMA6D, MAPK8IP1, LRATD1, LBH, HOXA4, GNAQ, CDH13, NRP1, KRTAP5-2, DUSP18, GSX2, FAM78B, WNK2, STMN2,
TRIM67, SUSD4, FAXC, LMO2, IGFBP5, HOXB9, DPYSL5, CLVS1, KIF1A, CHL1, RUNDC3B, FAT4, INA, HSPA4L, LHX5, C3orf70, KIF5A, TTBK2, NRXN3, B3GALT1, CACNA2D3, TDRKH, STAU2, TRIM2, STX1B,
KCNN1, GDPD2, NSG1, B3GAT1, CPE, TCEAL6, SOX4, C1orf21, ASCL1, PAFAH1B2, PCDH7, KIF1B, SCN3B, LRRC55, RUNDC3A, LRRC4C, SEPTIN5, PIK3R3, CHD3, PCDHB16, TMTC4, EEF1A2, AMER2, NTRK2, GALNTL6,
SLC17A6, GABRG2, ANK2, SPOCK1, DNM3, MAB21L1, CSRNP3, SNAP91, CUX2, PCDH19, DLL3, INSM1, CADPS, WDR17, HS3ST5, ARHGAP20, OR10C1, PTGR3, CDK14, NAPB, GPR156, ZNF711, CD200, CNTN1, SST,
TMX4, TUBB2B, FABP5, ARG2, FBLL1, CNTFR, C1QL4, VIM, TMEM130, APBA2, DPYSL3, CPLX1, DRAXIN, STOX2, PJA1, SH3RF1, DNER, JARID2, MEG3, TRIM9, VAV3, GRIA2, HOXB8, LBX1, KLHL29,
PLXNA3, OPHN1, CRB1, EPHA5, TRIM29, PDZRN3, CDH2, NPTX1, DLG4, GPR21, GPRIN1, CDH8, PAK5, HOXA6, BRSK2, ANO8, NAP1L5, SNCA, PPFIA3, SPOCK2, SLC24A3, PPP2R5B, DOCK3, KCNK10, RHBDL3,
TSPYL4, NEFM, CHST11, MVB12B, PCDH8, GDAP1, RALYL, SNCAIP, EFR3B, ZMYND11, SALL3, SSBP2, CADM4, WDR6, TAGLN3, LRP12, DNAJB4, ATP6V0E2, MLC1, STXBP5L, NELL2, SERINC1, MINAR1, PRMT2, HOXC4,
DBX1, MEX3B, ARL8A, SYN2, ADCY5, SEZ6L2, ZKSCAN2, UBE2D1, WDR13, TFAP2B, NLGN2, DCN, NHLH1, ZSWIM5, ZFHX4, SENP7, ADGRL2, GUCY1A2, CD24, EYA2, CYFIP2, UNC13A, PCDH17, COL14A1, ACHE,
ILDR2, NEDD4L, PTBP2, SPOCK3, PCSK2, HOXB2, EBF2, HOXA2, CACNA1G, FLRT1, PPP1R26, GFRA1, DBNDD1, TSPAN18, KCNK9, SLC36A4, ATRNL1, APCDD1, OPRL1, HOXA5, SYP, TVP23A, SMUG1, MARCHF4, ZNF329,
HOXD4, CRMP1, SPARCL1, NCS1, NFIA, TOX3, KIRREL3, ZNF8, ZNF358, HECW1, LMO3, ACVR2A, ZIC1, JAKMIP2, RAB33A, RUNX1T1, KMT2E, CHRNB2, NPY, NDRG4, MASP1, VOPP1, INSYN2A, PTPN5, WDR47,
TRIM36, LRRN1, NCAM1, LHX1, POU4F1, PPP2R2B, FAM117B, FAM171A2, MTERF2, SLITRK3, HOXB5, NRN1, BACH2, ZNF768, ADARB2, DCHS1, AKT3, MEGF9, TCERG1L, ASB13, TIMP2, IRGQ, NFIX, RARB, VAMP2,
ATXN7L3B, SLC1A2, VCAM1, B3GAT2, SOX9, CLMP, GDF10, BHLHE22, DZANK1, CFAP68, AGAP2, ALCAM, CLASP2, ID4, NTN1, CTBP1, PLCB1, MADD, CKB, MCF2L, NFIB, ESRRG, NOTCH1, RAB6B, UPK3BL1,
SSTR1, WSCD1, EVX1, IGFBPL1, HOXB3, NXPH1, NREP, HOXC6, PID1, SYN3, RTN1, RFX3, MAPRE2, TRIB2, GABRA3, MAPK8IP2, HS6ST3, LRRC4, KIDINS220, PROX1, KIF5C, IGF1R, MFSD6, ATP1A3, HIPK2,
MLLT3, NCAM2, ARMCX3, SLIT1, ASTN1, ADD2, CACNA1B, VSNL1, VASH2, PLXNA4, BRSK1, TBC1D30, RALGPS1, NPAS3, EBF1, MAP2, FNBP1L, GDI1, SRR, SLITRK6, IQSEC3, FRMD4A, GPC2, GABBR1, PRKCB,
RAB39B, RGMB, CTXN1, ZEB1, TTLL1, IGSF9, L1CAM, MAPK10, LRRN3, ANAPC2, MAP6, ZNF503, CELSR2, SOX11, DDR1, CXADR, SH3BP2, ZC3H12C, DACT1, RAB3C, ATRN, NTRK3, SEMA6C, GJD2, LOC728392,
FAM131B, ASPHD2, USP11, PODXL2, NPDC1, ENO2, LRRTM3, PCDHB15, DAND5, ELAVL4, PPP6R2, HSPA12A, RGS4, ZNF423, DBN1, NR2F2, ZNF536, TRAM1L1, AGAP1, TCEAL3, CPEB3, VAT1L, HOXB7, CTNNA2, OR1M1,
FYN, USP20, TMED4, PDZRN4, NRXN2, UNC5D, CD99L2, MAB21L2, VXN, STRADB, NNAT, NDN, CDK5R1, CACNA1H, LFNG, TMEM178B, LRRTM2, DAAM1, ROBO1, TSPAN13, FZD3, GRIK5, SV2C, NRBP2, NR2F1,
RBFOX1, MLLT11, MEIS1, PCLO, EVL, PRKAR2B, BCL11A, OLFM1, RUFY3, INSR, CELF5, PPFIA2, ST7, ZSWIM6, PHYHIPL, SYT4, SLC35F1, FIGN, NEUROD6, GPR162, ASXL3, GPHN, SGIP1, ZC4H2, NES,
ELAVL3, RAB9B, CACNA2D1, NEUROD1, STMN3, ARHGEF9, RIPOR2, ADCYAP1R1, SLC37A4, SOBP, PCDHB12, PLXNA2, CNKSR2, LINGO1, LEPROTL1, FSTL5, ZCCHC18, NAV3, RBM4B, TCP11L2, APBB1, CADM3, SLC39A3, SNAP25, HDGFL3,
FAM219A, ZNF618, CCSER1, RND3, ACAP3, BCL9, HS3ST2, PTPRS, TCAF1, STK32B, PNMA8A, APBA1, GNG2, CACNG2, NHLH2, ZIK1, CLCN4, EBF4, MDGA2, PCDHB11, TMEM145, GRIN3A, MORN4, UPK1B, SH3BGRL,
PCDH9, INPP4A, TOP2B, EID1, CASK, TANC2, ACTL6B, BEX2, EPHA3, RASSF2, TMEM163, ASIC4, KCNIP1, ZNRF1, SCRT1, LGI1, GLRA2, ZNF22, CAMSAP2, MYT1L, DZIP1, NMNAT2, SMARCC2, GPRASP2, ALG2,
MPP3, NBEA, KCNK2, PAX8, ST8SIA3, LRP1, DPYSL2, PKNOX2, ZMIZ1, ADAM11, CSTPP1, ANO10, SCN3A, CTNND2, NUDT11, IGLON5, RNF152, ELMOD1, PCDHB19P, PDPN, MTHFD2L, TMEM132A, PPP3CA, DNAJB5, SORBS2,
PRMT8, TUBB3, FGF12, PNMA8B, GDAP1L1, CIRBP, SSTR2, PGAP4, ZNF521, CLTB, FEZ1, SOSTDC1, ADGRG1, MAST1, GAP43, GPSM1, PDE1B, SLC22A17, UCHL1, ERC2, UBE2QL1, RFX4, SORCS3, BICD1, CACNG4,
TMOD2, BOC, GNAO1, TMEM198, SRGAP3, RNASEL, ARHGEF4, SPAG9, ANK3, PLAGL1, REEP1, GPR161, HDAC9, EPHA7, LIX1L, TP53I11, MARCKS, LIN7A, IP6K2, CNTNAP2, LRP3, PLCH1, ZNF585A, SYT1, TAFA2,
ATXN1, CNTN2, GRP, GLRA1, MAP3K10, SYT11, MARK1, PRKAR1B, TP53INP2, KIF21B, RELN, APLP1, ITGB8, FOXD2, NSMF, MBLAC2, MMD, REM2, MATCAP1, KIF21A, GRID2, DUSP10, CRIM1, LHFPL4, FRMD5,
THSD7A, CDH10, DPP10, DPYSL4, CPLX2, FRMD3, SYT5, RGS2, EVI5L, LAMP5, CLIP3, SEMA4G, DOCK7, GPM6B, DISP2, TAC1, DRGX, AKAP6, CACFD1, KDM7A, IFIT2, SESTD1, SCN2A, IFNA4, XPR1,
SV2B, GAD1, NPPC, GPM6A, KHDRBS2, LYPD1, TMEM170B, GSTM2, ASIC1, TMEM255A, KCND2, NR4A2, TH, PGM2L1, ST8SIA4, H2AC25, RTN2, RBP1, CLASP1, UNC79, PCDHB3, TSHZ1, KRT15, HOXD3, TNIK,
TRIM46, NAP1L2, LMO4, GRIA4, CHN1, MTCL3, APP, UNCX, CHGB, SS18L1, GAD2, LRCH2, DPF1, DCLK1, PCDHB17P, DUSP8, NRCAM, IGSF21, LYSMD4, SVOP, OR6B2, RNY3, DNAAF9, FAM20C, NXPH4,
OLFM3, CAMK1G, STXBP1, POU3F3, BIN1, RGS8, CXXC4, SLC12A5, RND2, NFASC, SDC3, SATB1, ATCAY, TMEM80, ATAT1, PCDHB6, DOCK4, REEP2, GSK3B, NOL4, ELAVL2, SKOR2, VAX2, FAM234B, TSHZ3,
ZBTB20, ZNF821, CRABP2, HAGHL, PCDHB2, RAB11FIP2, TIA1, ROBO3, NCAN, ADAM12, GALNT14, STMN4, FAM171B, BRINP1, POU3F4, GRINA, ST8SIA2, MGAT5B, SPTBN2, SETBP1, LONRF2, DNM1, BTG1, HOXC5, ADGRL3,
ZNF558, SKOR1, DACH1, PBX3, LXN, SORCS1, ZSWIM4, NT5M, SEMA3A, NICN1, ARNT2, ARHGAP33, SFXN3, ABCD2, MGST1, LRRC49, CXCR4, FGFR3, MEX3A, MAGEE1, GRIN2B, ENHO, DCC, GRAMD1A, LARGE1,
MN1, PHF21B, CADM2, DTX4, SERPINI1, MAMLD1, MMP16, NOVA1, AKAP9, IGSF11, AJAP1, VEZF1, NRXN1, AMY2A, SEZ6L, CBLN2, FMN2, PRKACB, SAMD14, PJA2, EPHB2, RNF122, AUTS2, GALNT13, SLC39A6,
WSB1, SEPTIN6

Negative association (793):
AAAS, AARD, ABCC4, ABCG2, ACP6, ACTN1, ACTN4, ACY1, ADAM23, ADGRE5, ADGRF5, ADK, AFG2A, AGPAT2, AGTRAP, AHCY, AIM2, AJUBA, AK2, AKR1B1, AKR1B10, ALDH2, ALDH9A1, ALG6, AMMECR1,
AMOT, ANLN, ANXA11, ANXA4, ANXA5, ANXA7, AP1S3, APOB, APOBEC3B, APOE, AQP3, AQP8, ARHGAP10, ARHGAP11A, ARHGAP19, ARHGAP29, ARHGDIB, ARHGEF3, ARHGEF6, ARID3B, ARPC1B, AS3MT, ASF1B, ASNS, ASS1,
ATAD2, ATF7IP2, ATIC, ATP11B, ATP13A3, AURKA, AURKC, AVPI1, B3GNT2, B4GALNT3, B4GALT1, B4GALT6, BAG3, BCAR3, BCAT1, BCAT2, BCCIP, BCKDHB, BCLAF3, BDKRB1, BIN2, BMP4, BNC2, BORA, BRCA1,
BRCA2, BTG3, BUB1, BUB1B, CA12, CA13, CA3, CAPG, CAPN1, CAPSL, CARNMT1, CBR3, CCDC18, CCDC68, CCNB1IP1, CCNB2, CCND3, CCNE1, CCNE2, CCNF, CD164, CD2AP, CD38, CD68, CD9,
CDC25A, CDC6, CDCA2, CDCA5, CDH5, CDK2, CDV3, CDYL2, CEBPZ, CENPE, CENPF, CENPH, CENPI, CENPK, CENPM, CENPU, CEP192, CEP55, CEP85, CFAP20DC, CGNL1, CHAF1B, CHCHD4, CHD1L, CHEK1,
CHEK2, CHTF18, CIB1, CIP2A, CKS1B, CKS2, CLDN4, CLGN, CLIC6, CMTM6, COBL, COL18A1, COX17, COX7A1, CPN1, CRIP1, CRIPTO, CRLF3, CRTAP, CTBS, CTH, CTSC, CTSH, CUBN, CUL4B,
CXorf65, CYBA, CYP26A1, DAB2, DAZL, DBF4, DCTD, DDC, DDIAS, DDX10, DDX11, DDX18, DDX20, DDX21, DDX4, DDX43, DEPDC1, DEPDC7, DHFR, DIAPH1, DIMT1, DKKL1, DMRT1, DMRTC1B, DNAJC13,
DNMT3B, DNMT3L, DOCK1, DOCK5, DPP4, DPPA2, DPPA4, DPY19L1, DSC2, DSG2, DTL, DTYMK, DUSP6, DUSP9, E2F8, EBP, ECHDC2, ECT2, EDA2R, EHD4, EIF2AK2, EIF2S2, EIF4EBP1, EIF5A, EIF5AP4,
ELF3, ELL2, ELOVL7, EME1, ENG, ENPP3, EOGT, EOMES, EPHA2, EPHX2, ERBB3, ERCC6L, ERF, ESCO2, ESPL1, ESRRB, ETF1, ETFBKMT, ETL4, ETV1, ETV4, ETV5, EXO1, EXOSC2, EXOSC5,
EXOSC8, F11R, F2RL1, FABP3, FAM169A, FANCD2, FANCI, FANCL, FANCM, FBXO15, FBXO5, FEN1, FETUB, FGF4, FGF5, FIGNL1, FIRRM, FKBP6, FKBP9, FMR1NB, FN1, FOLR1, FOXH1, FOXQ1, FPGS,
FRRS1, FTSJ3, FXYD1, FYRD1, GABPA, GADD45A, GADD45B, GALM, GALNT6, GART, GAS2L3, GAS5, GCA, GCLM, GCNT1, GDF3, GEMIN5, GEMIN6, GFPT2, GGA2, GINS1, GJB2, GJB3, GK5, GLDC,
GLS2, GLT1D1, GLUD1, GNL3, GNPDA1, GNPNAT1, GPA33, GPBP1L1, GPD2, GRB7, GSR, GSS, GSTA4, GSTM1, GSTM3, GSTP1, GTF2E2, GTSE1, H2AC1, H2AC15, H2AC20, HACD2, HAS2, HAT1, HBEGF,
HCK, HEATR1, HELB, HELLS, HERC4, HEXB, HHEX, HMBS, HMCES, HMMR, HMOX1, HORMAD1, HSF2BP, HSPB1, HSPB8, HSPBAP1, HSPE1, HSPG2, IARS2, IDE, IFI30, IFITM1, IFITM2, IFITM3, IFRD2,
IGF2BP1, ILRUN, IMPA2, IMPDH2, INCENP, ING5, INPP5D, IQGAP1, IRF1, ITGA5, ITGA6, ITM2A, ITPK1, JADE1, JADE3, KCNK5, KCTD9, KHSRP, KIF11, KIF15, KIF18A, KIF20A, KIF22, KIF23, KIF4A,
KLF2, KLF5, KLF9, KLHL13, KNL1, KNTC1, L1TD1, L2HGDH, L3MBTL2, LACTB2, LAP3, LAPTM5, LARP4, LBR, LCP1, LDOC1, LEF1, LEFTY2, LGALS1, LGALS2, LGALS9, LGR4, LIG1, LIMA1, LIPH,
LLGL2, LRIF1, LRP2, LRRC2, LTV1, LUZP4, LY6E, LY75, LYAR, LYN, LYPLA1, MAD2L1, MAEL, MAN2A1, MANBA, MAP3K5, MAPKAPK3, MASTL, MBNL3, MCF2, MCM10, MCM3, MCM4, MCM5, MCM6,
MCPH1, MDN1, ME2, MEIOC, MELK, MEP1B, METTL1, MGA, MGARP, MIF4GD, MIS18A, MIS18BP1, MKI67, MME, MMP25, MMRN2, MND1, MORC3, MORC4, MOV10, MPHOSPH10, MPP1, MPV17, MRE11, MRPL45,
MRPS18B, MRPS27, MSH2, MSH6, MTA3, MTDH, MTF2, MTFR2, MTHFD1, MTNR1B, MTR, MTRR, MYADM, MYBBP1A, MYBL2, MYCBP, MYH9, MYL11, MYO10, MYO1E, MYRF, NAF1, NANOG, NAT10, NCAPG,
NCOA3, NEK2, NET1, NFATC2IP, NFE2L2, NID2, NIP7, NIT2, NLRC4, NMD3, NOC3L, NODAL, NOL10, NOL11, NOL8, NOSTRIN, NPL, NPM3, NQO1, NR0B1, NR5A2, NRK, NSUN2, NT5DC1, NUDCD2,
NUP107, NUP160, NUP43, NUP62CL, ODC1, OIP5, OLR1, OSTF1, OTUD1, OTUD4, OTX2, P2RX4, PA2G4, PARP12, PARP14, PARPBP, PCBD1, PCGF5, PCGF6, PCNA, PCSK6, PDE8A, PDGFRA, PDK4, PDLIM1,
PECAM1, PECR, PFAS, PGAP6, PHF20, PHLDA2, PIEZO1, PIGA, PIK3CB, PIPOX, PIR, PKN2, PKP2, PLA2G1B, PLAC1, PLAC8, PLCG2, PLEKHA2, PLET1, PLK4, PLP2, PLTP, PMAIP1, PMF1, PNLDC1,
PNMA5, PNPT1, POLA1, POLA2, POLE, POLE2, POLR1F, POLR3G, POP1, POU5F1, POU6F1, PPAT, PPFIBP1, PPFIBP2, PPM1J, PPP2R5A, PPRC1, PRAMEF12, PRC1, PRDM5, PRDX1, PRIM1, PRKCI, PRPS2, PRRG4,
PRTG, PSMA8, PSTPIP2, PTPN3, PTPN6, PTTG1, PVR, PVT1, PWWP3B, PYGL, RAB27A, RABGGTB, RAD1, RAD17, RAD18, RAD50, RAD51, RAD54L, RANBP17, RARG, RBM47, RBPMS, RBPMS2, RCL1, RDM1,
REC114, RENBP, REST, RHPN2, RIGI, RIOX2, RIPPLY1, RMP64, RNF125, RNF128, RNF17, RNF213, RPA1, RPL10L, RPL37, RPL39L, RPP25, RPP40, RPS27L, RPS6KA1, RRM2, RRS1, RYBP, SALL4, SAMHD1,
SCARB1, SCD, SCPEP1, SCT, SDAD1, SDC4, SEC24D, SENP3, SEPHS2, SEPTIN1, SERPINB6, SERPINE1, SESN2, SFMBT2, SGK3, SGO1, SH3BGRL2, SHC1, SHCBP1, SHMT1, SHMT2, SIRT1, SIX1, SIX4, SLC15A1,
SLC16A1, SLC16A6, SLC19A2, SLC1A5, SLC25A13, SLC25A32, SLC27A2, SLC29A1, SLC2A3, SLC30A2, SLC35F2, SLC38A4, SLC39A4, SLC40A1, SLC44A1, SLC66A3, SLC7A3, SLC7A5, SLC7A7, SLCO4C1, SMAD7, SNAP23, SNHG1, SNORA65, SNORA70,
SNORD1C, SNORD52, SNORD73B, SNORD82, SNORD87, SNORD96A, SNX2, SNX3, SNX5, SNX7, SOAT2, SOHLH2, SPAG5, SPDL1, SPINT1, SPP1, SPRY2, SPRY4, SPZ1, SRFBP1, SRGN, SRM, SRPRA, STAG3, STARD8,
STAT4, STIL, STK26, STK31, STRA8, STX3, STYXL2, SUCLG2, SUZ12, SWAP70, SYCE1, SYCP3, SYDE2, SYT9, TAF4B, TAF5, TAF7, TAF7L, TARS1, TBC1D31, TBX3, TCEA3, TCF7, TCFL5, TCOF1,
TDH, TDRD12, TDRP, TERF1, TESK2, TEX10, TEX11, TEX13B, TEX14, TFAM, TFEC, TFPI, THG1L, TIMP1, TIPIN, TJP2, TLE4, TMBIM1, TMEM45A, TMEM54, TMEM64, TMEM92, TMEM97, TNFRSF10B, TNFSF12-TNFSF13,
TNS3, TNS4, TOMM5, TOP2A, TOR3A, TPD52, TPX2, TRIM13, TRIM25, TRIM59, TRIM6, TRIM71, TRIML1, TRIML2, TRIP13, TRPM7, TSR1, TST, TTC27, TTF2, TTK, TXLNG, TYMS, UAP1L1, UBA6,
UBASH3A, UBE2T, UCHL5, UCP2, UHRF1, UMPS, UPP1, URB2, USP1, USP28, UTF1, UTP14A, UTP20, UTP4, UTRN, VAMP8, VANGL1, WDR12, WDR36, WDR43, WDR46, WDR75, WDR76, WEE1, XPO4,
XRCC5, XRCC6, YAP1, YBX3, YIF1B, ZC3H8, ZCCHC10, ZDBF2, ZFP36L2, ZFP42, ZIC3, ZMYM1, ZNF14, ZNF217, ZNF296, ZNF559-ZNF177, ZNF700, ZWILCH
